exposes
Homo sapiens, Harmonizome dataset GeneRIF Biological Term Annotations

Set type: biological term
Association: gene-biological term associations from literature-supported statements describing functions of genes
Measurement: association by literature curation

Genes (20):
- ANKRD26 (ankyrin repeat domain 26)
- ATR (ATR checkpoint kinase)
- ATRIP (ATR interacting protein)
- CD1B (CD1b molecule)
- CFL1 (cofilin 1)
- CFTR (CF transmembrane conductance regulator)
- CGB3 (chorionic gonadotropin subunit beta 3)
- DEFB1 (defensin beta 1)
- DSTN (destrin, actin depolymerizing factor)
- F11 (coagulation factor XI)
- KRT18 (keratin 18)
- KRT8 (keratin 8)
- NF1 (neurofibromin 1)
- NSD1 (nuclear receptor binding SET domain protein 1)
- PGR (progesterone receptor)
- PRKD1 (protein kinase D1)
- PSAP (prosaposin)
- TTN (titin)
- VIM (vimentin)
- VWF (von Willebrand factor)
